Pseudactinobacillus ducreyi: curated Gene Ontology annotations
Source: UniProt-GOA
Evidence codes: IDA direct assay; IMP mutant phenotype

positive regulation of gene expression (biological process, GO:0010628)
- mtrC (MtrC): involved in, IMP PMID:21444663

symbiont-mediated perturbation of host defenses (biological process, GO:0030682)
- mtrC: involved in, IMP PMID:21444663

cell outer membrane (cellular component, GO:0009279)
- dsrA (Trimeric autotransporter adhesin YadA-like C-terminal membrane anchor domain-containing protein): part of, IDA PMID:10678980
- ncaA (Necessary for collagen adhesion A2): part of, IDA PMID:16622201
